Regulator: STAT5A (signal transducer and activator of transcription 5A)
Organism: Homo sapiens
Source: RegNetwork

Targets (644):
MESP2 MORF4L2-AS1 TNIK UBN2 LARP6 CETN2 ZNF689 SRM CRKL LURAP1 OTX2-AS1 OR2K2 IFT43 TRPC3 CNTNAP3B CTNND2 TAL1 MIR3960 MRRF ZPBP PLEKHG2 PDE4D NR3C1 POLG2 IRF2BP1
SRP14-DT SACK1H CD47 MIR93 CRHR2 NTRK1 CCND1 ZNF180 TUT1 NHERF4 PRF1 OSM GATB SNX18 QSOX1 MTCL3 PIAS3 PTTG1IP IL6ST PLPPR2 GALNT3 SERTAD4 MAPK1 NRXN3 PDGFRB
DCX ORAI3 VEPH1 TRAM1L1 DCAF13 LYSMD1 PTPN2 PHF23 TNF TSPAN6 SHISA9 STAT5A NPDC1 ECH1 KRTCAP2 EMC9 MYO1D SHC1 ZNF235 MIR583 ANP32CP MIR1915 FLT3 KDM5B LTAP1
SDC4 ELMO2 RASGRP2 IL2RA IGF1 ESR2 TNRC18 WHR1 CPAP PIAS1 DDR1 ROM1 MRPS23 MIR106B SRC GLYCAM1 SEMA6D ESR1 SYK WNT2B SGO2 NMI CRYGB JAG2 FIGNL2
MIR3192 RAPGEF2 GJB4 MIR3064 TRIM28 IL18BP LINC-PINT PAIP1 H2AC13 ASH1L MIR3185 TIMP3 PRKG1-AS1 FXYD7 SNORD65 ZFX-AS1 MIR3124 ATP1B4 CYP21A1P BDNF OR51E2 ANAPC11 TAF10 MYO7A RGS3
PTMS PPP2CA USP3 FAM219A AP2B1 MYC CEBPB REV3L ATP1A2 SUMO1 RHOD SH3KBP1 SLC35B1 JUN WARS1 ODF1 CRYAB AP5B1 MIR218-2 SLF1 MAN1A1 SLAMF1 BRCA1 NDUFA6 LINC02458
MET CCND3 TAGLN3 ABHD16B EPOR IGSF6 ATG9A BCL2L2 MIR3662 ELMO1 YY1AP1 POLR3F TRMT44 ELMOD3 APRT ATP5F1D SLAMF8 CCDC78 PPP4R3C PAX5 POU2F1 PCDHB16 GPC3 LYZL6 ACTL7A
SLC22A15 RBM14 MIR1538 MIDEAS SOCS2 CYP21A2 TEKTIP1 TMEM200C TFDP2 ARMC8 TRIB1 ANXA7 WNT3 SOCS3 PTPN11 KRT15 RBFOX1 CCND2 ZSWIM3 ERBB4 CD19 MAP3K14 SLC6A7 FYRD1 FASTK
TNFSF12 ZNF444 SOCS7 LINC00473 UTP14C CBL PPP3R1 SPRED1 C2CD2L SLC6A1 EIF1AD OR4X2 HOXB13 TRAF6 FOXN1 ZFHX4-AS1 FIZ1 MREG TNS3 MTSS2 PRKD2 CYP1B1 TBATA ETV6 FOXK1
HOXA10-AS PYCR1 GHR PPCDC VAX1 LPP KIT ST13 FBXL19 BCL6 NRXN2 PPP1R3D SOCS4 CKMT1A CTXN3 SOCS5 AZI2 ABCD1 ZEB2 CERS1 METTL25B ITGA8 CHI3L1 ITIH4 FFAR2
PROX1 TLE3 SPAG8 FOXK2 LETM2 ROBO4 NCOA7 CEL MIR5047 STK11 USP53 BMX PLK4 SLC44A3 SERPINA11 PDK4 CHEK2 ABCG4 ACACB MIR328 MIR765 YIPF2 OLFML2B IDH3B CYTH3
DCLRE1A HELZ NAPA-AS1 MAPK3 RNMT RCAN1 PLK1 TRIM55 RASSF5 ZNF793 SNX16 CLHC1 ZNF408 PPIEL ECE1 PALLD ZNF384 INSR TBC1D30 ZBTB20 IRX1 CCR5 MIR4750 BCOR ARMCX4
ADAMTS14 PIGN EMX2OS ABL1 SCRT2 CD247 SLC9A1 ADGRB3 SPEF1 ANKRD34C SLC35A5 MIR2861 MAF KCNJ2-AS1 MIR4664 ASCL3 PIAS4 FOXP2 GUCY2D ZNF184 RETSAT POLH EVPL BTRC ITSN1
RANBP9 CDH23 PCDHB8 NCBP2 ENO3 RPE RASA3 ESCO2 PGRMC1 MIR25 MIR320E C1R AKAP8L HAMP TSPAN17 ARHGEF11 MIR1204 CES4A SPINT2 PLEKHG6 ECEL1 ADPRM IFT70B GRIA2 PRDM11
IL7R FAM229B SYT7 HNRNPUL2 SOCS1 SH3D19 MZF1 LRRK1 MAPK10 OR6C3 EPHA4 MAD2L1BP FAAP20 CNGA4 ATP5MC2 NISCH PROB1 DNMT3A IFNG DGKH PIGS CRTC2 ROBO2 USF1 HLA-DRB3
SEMA3F RBM14-RBM4 FAM229A TRIM16L ETV4 STAP2 NPBWR1 TIAL1 ST3GAL4 ADA NHLRC1 IL2RG MIR4500HG MEA1 DGKZ TSLP LINC01191 PCLO RPL19 NUTF2 SMG7 MIR769 CACNA1E FOSL1 RAB39A
MIR4740 AKR7A3 SLC16A1 SAP30BP TRIML2 HLA-B IL2RB CLCN2 SRPX PPP1R16A CSN2 EPB41L4A-DT SOCS2-AS1 KIF3C ZNHIT2 IL6 ALDH3A1 DDAH1 JAK2 LINC01619 ATG9B H2AC6 GRN EXOC3 MBNL1
VSNL1 CD40 SLC8A3 CASR COL22A1 RPGRIP1L PPP1R16B PIAS2 CALB1 CYP39A1 SPCS1 CDKN2B RUNDC3A ADRB2 NIP7 ARHGAP24 DUSP1 BMP5 AP1G2 CNBD2 COPS2 MSX1 LDB3 LHX1 MIR5004
GLRA2 SLC27A1 CLDN12 IGDCC3 TECTA PPIB PIM2 COL6A5 HRH1 SGIP1 PDF GJA5 MEF2C NOX3 ETV2 GPM6A SVEP1 PROCA1 ZBTB44 TEK PIM1 SCN2A PARP15 MAGI2-AS3 SMAD7
LRTM1 PTPN1 KBTBD4 BCL2L1 GDF1 BCR GRIK1-AS2 SLITRK4 CISH MAGEA12 ELOVL6 NOC4L ZNF593 STAT5B AKT1 WNT10A PSMG2 PDGFB DDX3X CRK GSK3B CAMK2N2 PKLR DPY19L4 BPIFB4
EGR4 LHX5 CPNE8 BCL2 TEKT5 SAFB2 TRIM45 SYNCRIP ATPAF2 CLDN19 MIR1915HG SNORD49B EDEM3 ZNF570 MIXL1 MRPL40 MESP1 SNHG29 SIGIRR BRCA2 ARHGEF35 ARHGAP35 PRR3 CDK9 NRP2
MIR4436B1 LCK TMED4 CTLA4 LANCL3 H2BC21 SNORD49A PNPLA3 TNFSF12-TNFSF13 RPL32P3 CALML4 EGFR NYAP2 H1-8 H3C10 MUC1 ASTE1 PBOV1 PSME2 BRME1 IRF9 IKZF4 MIRLET7BHG JAK3 LCMT1-AS2
RUNX1 BCL2L2-PABPN1 STAT3 CACNA1G-AS1 BRINP1 COL4A5 CD244 RAB37 ATP6V0D1 EP300 PROSER3 FES TRIM29 RFX4 JAK1 GABARAPL2 DNAJC16 OR2A7 TRIM71 MZB1 GRAMD2A PRTFDC1 MANSC1 HOXA11 TSKU
GLI1 MIR4436B2 SATB2 RAPSN KIAA0753 ZDBF2 RALBP1 SOX7 CREBBP PAM GOLGA7 PRUNE2 MIR4648 METTL8 H2AC15 FERMT3 PDGFRA HSD11B1L LAMA1 FAM180B LMNA UBA52 TAPT1-AS1 SBK2 DLGAP3
IGFLR1 PRDX6 H4C11 FLJ37035 IL1RN KRTAP16-1 HOXA1 LHFPL2 SPSB2 MGAT4A TUBGCP2 SP1 ZBTB22 VRK3 VWA7 ACVR1 SNORD8 IDH3G ABTB1 LINC00052 SLC39A8 CNTNAP3 ATF6B IFRD2 CSN1S1
FLOT1 TAP2 AREG USE1 NCAPD3 ERGIC1 SAMD1 PTPN6 CTBP2 MAP3K5 NCOR2 MIR4765 LOC100506071 HNRNPUL2-BSCL2 TYK2 GFAP BTK OXGR1 STAT1
